GOCC_MALE_GERM_CELL_NUCLEUS
Mus musculus, MSigDB 2026.2.Mm, GO cellular component

male germ cell nucleus

Exact source: GO:0001673

Members (22):
- Actl7a (actin-like 7a)
- Actrt3 (actin related protein T3)
- Blm (Bloom syndrome, RecQ like helicase)
- H1f9 (H1.9 linker histone)
- H2ax (H2A.X variant histone)
- Hspa2 (heat shock protein family A (Hsp70) member 2)
- Kif6 (kinesin family member 6)
- Mlh1 (mutL homolog 1)
- Mlh3 (mutL homolog 3)
- Ran (RAN, member RAS oncogene family)
- Rec8 (REC8 meiotic recombination protein)
- Rpa1 (replication protein A1)
- Smad1 (SMAD family member 1)
- Stag3 (STAG3 cohesin complex component)
- Sycp1 (synaptonemal complex protein 1)
- Sycp3 (synaptonemal complex protein 3)
- Tcfl5 (transcription factor-like 5 (basic helix-loop-helix))
- Terf2 (telomeric repeat binding factor 2)
- Tnp1 (transition protein 1)
- Tnp2 (transition protein 2)
- Topbp1 (topoisomerase (DNA) II binding protein 1)
- Trip13 (thyroid hormone receptor interactor 13)
